EPR1 binding targets (part 1 of 3)
Arabidopsis thaliana, Plant Cistrome DAP-seq (O'Malley et al. 2016)

Family: MYBrelated
GEO sample: GSM1925524
Assay: DAP-seq on PCR-amplified, unmethylated leaf genomic DNA
Peaks: 23887
Target rule: peak summit from 1,000 bp upstream to 200 bp downstream of the gene start

Genes with a peak near their start (8169):
AT5G61620, AT4G00600, NAC069, MEE22, LEC2, AT3G58370, ATM1, AT4G11930, GPP1, AT4G27930, AT5G15750, AT5G39090, PARC6, TTN7, PKT3, AT4G02370, AT2G29430, MSH5, PTAC17, AT5G24200, ACLB-1, AT5G26990, AT1G64680, ALY4, AT1G80690,
CYP705A32, CYP71B5, AT2G22080, AT4G26385, NAC050, NRPD1A, HB23, LSU3, emb1220, AT5G22120, IMS2, TAA1, AGL28, XRN3, AT1G68905, MINE1, AT5G48595, AT3G42970, NRPD2B, LCR72, AT5G49448, AT1G70040, AT4G31248, CBF4, MYB24,
AT4G17900, AT5G12070, GIL1, XTH4, AT2G47090, AT1G02030, AT5G49420, CRF10, AT1G23037, AT2G14045, AT4G37850, AT4G40070, AT5G02460, AT3G58050, AT1G50160, AT4G17150, AT2G20605, AT5G44390, ERF5, AT2G40120, AT5G51090, UBC2, AT3G11590, CYP76C1, AT4G02541,
AT2G01720, CYP77A9, AT4G08690, AT1G23160, PS2, CRLK2, KCO6, HVT1, AT3G50320, AT3G42770, MIR172c, AT2G17590, SGT1B, AT1G14250, AT2G23118, AT5G64395, COR413-PM1, AT5G28885, AT5G14970, AT5G05240, PP2-A4, AT1G69250, AT2G34140, AT3G14820, AT5G54370,
AT4G38050, AT4G24015, GA2, AT4G18900, AT5G39980, AT5G51880, SAUR36, AT1G67325, AT4G32990, AT3G27329, AT5G12280, AT4G13840, DEG2, GRXC2, AT2G41670, AT5G06040, AT5G08360, AT4G09640, Prx37, ZFP4, AT2G40935, AT4G17960, AT1G52857, CIPK8, AT4G05220,
AT2G26360, SPDS3, AT2G36780, ckl8, AT5G24230, CDT1A, AT2G25990, AT3G43170, ARF4, NBR1, AT1G13310, BZO2H3, AT3G56085, AT3G18500, AT5G03480, NYC1, CYP81D11, SYP71, SK10, AT1G54410, AT5G59990, NF-YC7, DWF4, VEL2, AT3G14595,
PP2C74, AT5G57400, AT5G62440, AT3G30390, AT1G35614, AT3G25910, NAPRT1, TUA1, NHL3, AT5G44562, AT3G50170, AT1G58120, AT1G53039, ABI1, MIR171c, HSFA8, AT5G43440, SYP72, AT2G38510, CDS1, AT1G66330, RAN1, AT3G58060, AT5G22670, FIB,
MYB29, AT3G43722, AT2G43480, AT5G15870, AT5G30490, AT5G59790, ISU2, AT1G61260, SDE3, AT4G27900, AT5G16380, AT3G16040, UBQ3, FMO1, ADA2B, AT2G04860, DAU2, AT2G31740, AT3G43930, SHOT1, AT1G22570, AT3G27900, AT4G04190, PLS, AT1G75580,
TBL3, AT1G63530, SAUL1, AGD1, AT2G37420, UAP56a, HA2, EMB3006, AT3G62320, AT5G47930, TPS10, AT1G05577, AT3G46170, CDKE;1, RAB7A, AT2G47880, AT3G13130, AT4G16146, AT5G10800, UGT88A1, AT1G22250, RR10, GLE1, AT5G12970, AT1G18420,
AT4G12334, AT2G27260, LPAT4, AT2G43850, LpxB, GSTU11, ARSK1, IRE, AT5G49525, AT3G52950, RS2Z33, AT1G27260, AT3G14200, AT1G26590, BZIP49, AT1G17150, AT3G44430, AT1G65907, AT1G74360, GSTU26, AT1G03350, AT4G35820, ARG1, AT5G11225, AT2G47115,
AT1G75710, SGT1A, AT1G51830, 5-FCL, CDC48C, NAGS2, AT1G24240, AGL23, AT5G01660, AT3G27320, AT5G07800, AT3G55640, MES10, AT4G31680, AT5G18720, AT2G47440, AT3G49510, AT1G77020, AT5G54067, SESA1, AT5G03330, AT4G12005, AT3G62336, MKK7, AT3G19740,
AT2G29060, HHP5, AT5G25425, AT2G41200, COX10, CYP705A3, AT5G35510, AT1G57770, GLR1.1, AT2G25560, AT4G10140, HDA2, ATPI4K ALPHA, HDA9, AT5G01800, GK-1, AT5G25210, GDH3, PERK7, AT5G49665, AT4G14305, AT1G66060, AT3G18952, ROPGEF1, CJD1,
ATG2, ROPGEF7, WRKY43, GLIP1, AT5G04780, TET5, AT4G39270, AT3G32980, NRT1:2, AT4G24110, AT3G51632, AT1G09200, emb1644, WNK5, AT2G20465, HA3, AT4G11560, AT5G27750, AT2G43550, AOC2, GAS41, AT5G66080, AT2G01480, AT2G36695, AT5G36230,
AT1G01980, FRU, AT1G50660, AT1G19450, BBX14, AT5G24680, TGA7, AT3G24093, AT1G29220, AT5G64690, AT5G42825, FEI2, FAR8, AT2G16940, PRR7, AT1G48180, emb2170, AT5G63230, MAP1C, AT5G44585, ENODL6, PLT1, AT1G78830, SHV2, AT3G61960,
ACS, MFP2, AT2G21380, AT1G49180, AT1G49450, PUM18, AT2G05830, RTFL2, AT1G49150, AGP18, AT2G27505, BGAL1, NAC061, AT5G39645, AT1G74940, AT5G46720, STS, AT1G49560, DHS2, PCS2, MIR865, LysoPL2, AT3G48510, BGAL8, AT5G04250,
AT2G35215, SEC1B, G6PD5, AT2G23970, AT5G51650, AT1G35830, AT3G23270, AT1G16850, AT5G38690, AT1G71060, AT1G75810, AT5G26680, AT3G15578, AT1G19530, AT5G53900, MKP2, GrxC5, AT1G62880, LOG2, AT3G23330, GTE4, PLP3b, NUDT17, WUS, AT1G68340,
MAKR4, AT2G42350, AT2G27580, scpl28, scpl14, TCP16, AT1G14600, AT5G27238, AT5G04550, AT1G09195, AT1G12080, AT1G04430, AT1G05562, ARF1A1C, C2, AT3G55930, AT5G04020, AT5G61470, AT5G15320, AT1G27595, AT3G10120, WRKY3, AT5G64400, AT1G12663, PUP4,
VDAC1, FMA, AT1G63740, AT3G58300, AT4G15056, AT3G11505, AT1G47495, AT2G15010, AT2G10450, HSFA2, CYP71B35, AT1G15757, AT3G54070, AT1G26610, AT5G53620, LRX3, CYP71B12, AT2G46140, AT5G35370, LBD26, LCR9, AT4G08370, AT5G38840, AT1G55000, EXPA6,
AT3G02610, AT5G36290, GolS3, AT5G02640, AT1G34270, AT5G54460, AT1G30920, AT4G37530, CYP79B2, AT5G59662, AT4G29250, AT5G46560, AT1G48490, ADF9, AT2G22340, LQY1, AT3G06145, GI, AT3G03230, MIR319c, DREB2A, SCRL16, RKF1, ALDH6B2, AT1G52618,
RALFL12, OFP3, PAL1, NPQ4, AT3G50210, AT2G19850, SCRL2, CYP714A2, PFK5, PIP, GDH2, PIP1;4, AT3G11890, LSU2, AT3G25120, CDPK9, AT2G47120, PEP, TPR3, EXO70F1, XPL1, MC6, AT4G00070, AT1G63770, AT3G62060,
MIR169i, AT5G56200, AT3G07310, AT1G78070, UNE2, NAC010, AT1G73750, AT4G24320, AT4G40065, AT2G21655, AT5G20060, AT3G54470, ALPHA-SNAP1, CZF1, AT5G42940, SFH3, AT1G77660, AT5G37474, AT2G14860, AT3G23620, NAC016, AT4G13968, SUVH9, AT1G17310, AT2G13463,
GATA20, AT1G11160, TCL2, AT3G16510, MEE66, AT1G02420, ADC2, AGP21, PAO1, LBD9, AT1G03760, THO1, EMB1241, AT5G61970, PUP2, NAC047, ABCB6, AT5G50840, AT1G54640, AT1G14460, ARABIDILLO-1, STY2, TPS4, AT1G19880, AT1G49460,
AT2G21430, AT2G04620, AT3G25233, CPSF160, RR19, SK16, AT5G23870, AT5G23850, WRKY56, NAC007, AT1G09500, AGL53, AT3G51090, AT1G21530, AT5G56570, SEP3, AT1G01640, AT5G57130, WRKY7, ACBP6, AT3G05470, AT5G36240, MAPKKK17, MAG1, ATSPS4F,
AT4G06598, AT4G09012, AT4G08460, AT1G20735, AT3G45243, AT4G16540, AT4G24973, AT5G03204, FK, XXT3, AT3G60440, AT5G50011, AT1G22140, AT1G48540, AT1G10657, AT1G18610, AT2G42835, CAT8, AT5G37795, AT5G18980, AT2G03470, SK9, MIR864, AT3G53740, CPK31,
SHM1, AT5G14700, AT3G21950, DIS2, AT3G55672, AT5G22050, AT3G05220, AT3G10770, AT2G31410, NG1, PBE1, AT3G59340, AT2G42990, AT2G05510, UBC4, AT1G80400, AT2G46420, SYCO ARATH, AT4G10210, AT1G09680, AT3G10020, AT2G02400, TAT7, AT3G08030, AT1G02540,
AT3G27999, AT2G31040, CRR7, AT5G27330, AT3G62010, AT4G05494, LCR45, AT5G25280, ADNT1, AT5G41320, STP14, AT1G65950, AR781, NAC095, COL5, AT4G38790, SWEET6, AT5G20700, AT1G33050, AT1G66300, AT3G19620, TMN6, AT5G65207, AT2G31090, PTM,
AT3G22540, AT2G38920, AT5G52140, AT5G43530, AT1G02600, AT4G22785, AT3G24670, AT2G13126, AT1G29480, AT1G08220, AT2G18560, SLD1, AT2G20400, AT2G20390, AT4G14780, AT5G38260, AT2G21200, AT4G12760, AT3G02890, AT2G39860, SBE2.1, AT5G48550, AT1G80700, AT5G49850, EXO70A2,
AT2G05915, AT5G57640, AT1G49580, AT4G32080, AT1G68490, TPS2, AT4G30400, AT1G77880, AT1G56380, SYP121, AT2G27310, AT3G43500, AT4G15740, cPT1, AT1G29965, AT1G45332, CYCT1;3, CYC1BAT, AT5G41540, AT2G35384, PDX2, AT3G04855, AT1G78260, LAC12, AT3G26100,
PYL12, AT4G10220, PDC3, BIO2, PTR3, SUVH7, AT4G15765, CSTF64, AT5G51470, BSK6, ACX1, AT3G10900, AT1G52343, AT5G53592, AT3G59730, AT5G03930, AT1G10140, MMZ1, AT1G71810, AT1G75370, XPO1A, AT1G53625, SPR1, AT3G62540, YAK1,
AT4G02170, MT1C, CLE26, 4CL3, LHCA4, RBL7, emb2746, AT2G19320, TCP17, DEG8, AT4G00890, PERK10, AT1G12450, AT5G24390, UAH, AT3G10030, HAT2, EMB2016, AT3G16895, MYB118, AT2G40270, VND1, AT4G03620, LCR76, ACR4,
DI21, PSK1, PHT3;2, AT4G27885, ACS11, ACD32.1, AT3G22345, AT1G50920, NRT2.7, AT2G17680, AT5G05030, AT5G09755, AT1G53400, AT4G08530, ADT5, AT2G40460, AT2G05632, PIN8, YSL1, AT4G11985, DEG4, AT4G15720, AT3G15720, AT2G38000, AT5G06030,
AT5G10060, AT2G07020, AT2G33300, CBF1, AT4G08691, AT5G19830, PCK1, FED A, AT5G59130, MYB43, AT5G20820, AT2G43445, AT5G13830, AT3G57850, AT2G22160, AT1G70780, AT1G68920, AT2G41450, AT5G46550, AT3G42155, AT2G31490, FOLB1, IREG2, AT4G21640, AT2G19970,
EDA21, AT3G45080, AT3G59350, AT3G17250, TUF, AT3G23570, AT1G49952, AT2G01690, MEK1, AT3G06170, AT2G32750, ATG8D, AT2G22905, PP2-A5, AT3G14320, MLP31, RTV1, UBP6, YUC10, PFA-DSP4, AT5G22390, AT1G53420, AT5G26290, IDD5, UGT75B2,
AT5G15680, AT4G30040, SNC1, DFC, BRH1, AT4G30030, AT5G50420, AT1G03370, HSC70-1, AT5G22450, FBL17, AT1G24575, AT2G34840, BBM, AT3G10460, AT4G31020, AT1G26916, HB5, MLP168, AT5G50350, AT1G63480, AT5G16070, WRKY71, MGT9, HA7,
AT5G42910, AT3G21755, AT4G30690, AT4G31110, AT5G38550, AT2G42760, NPU, LEA14, SYP31, RHA3A, AT3G54400, AT3G28940, AT4G26130, AT1G49650, AT5G61040, AT2G39040, AT2G01160, GER3, AT1G52140, AT1G33850, AT4G18975, AT2G17880, NRT2.6, AT1G59535, AT4G37175,
AT3G56080, AT1G21695, ABAP1, AT3G21100, AT4G12100, AT3G50123, SCL14, GAUT2, AT1G45163, AT5G12260, SIP1;2, AT1G18850, FZR3, ECT6, APP1, AT4G23500, AT3G19515, MIA40, MYB122, AT3G49970, AT5G60470, AT5G16110, AT2G04520, AT5G47430, DIP2,
AT1G22000, AT2G36500, AT5G55856, AT1G63600, AT3G13580, ATGA2OX3, NATA1, AT1G61065, AT4G02660, AT5G20110, Y14, AT5G44973, AT5G07940, AT4G12870, AT1G17545, AT3G58730, RIP4, AT4G32295, AT1G03710, AT3G56030, AT1G52750, AT4G12405, AT4G22592, AT3G26747, ATK4,
HSP91, AT1G72890, AT5G19025, XYL1, VAL3, DAW1, AT3G59020, AT5G35560, AT2G33960, CIPK26, NIK1, MCT1, MPK18, SLAH4, CSLA02, SCPL13, AT4G16563, AT2G17723, AT5G63260, TPS21, AT2G24340, AT5G37610, AT2G36350, AT5G35525, AT5G10070,
AT1G65845, AT3G58590, HMT3, AT1G13160, XTH30, AT5G18040, AT5G21105, AT3G43240, AT2G30020, AT3G60286, AT4G17430, TRM10, PRA1.H, AT3G24700, SEC15B, AT3G47800, AT5G22150, CKS, LAS, ETR1, AT5G52530, SIS3, AT1G47610, POL, AT5G25940,
AT2G20270, HOL1, AT4G17790, AT3G56770, AT2G46580, APD1, MEE56, AT2G39725, MT2A, AT3G54060, HSD3, AT4G36510, AT1G20640, FBH3, AT4G36770, AT5G39240, AT4G08780, BRD4, UBP1A, AT2G34010, ERMO2, AT1G77930, AT5G21940, GUS3, AT5G43710,
NUDT8, AT1G63720, AT1G21928, GSR 1, AT3G29075, AT1G30320, AT3G12915, AT4G28815, AT2G15930, CLE14, AT3G18020, STH, PUB26, AT1G65110, SERPIN1, AT5G35100, NRT2:1, AT4G16141, PUT4, ARF13, AT2G22821, AT2G18420, RABA6a, SCRL17, AT4G40040,
AT3G43431, AT2G17110, AT4G13400, AT5G23380, AT4G30660, FT, AT5G06370, PAP26, EMP1, AT5G28491, SYP41, NRPC1, UGT74F1, GATL10, AT4G29120, CR88, AT3G04900, AT1G58070, AT5G23100, AST56, AT2G32430, LGT8, AT2G05120, AT4G13265, AT1G58060,
BST1, AT4G16920, AT3G28321, GAMT2, ARO4, AT4G26485, AT3G01311, eIF4E3, AT3G28710, SHM7, AT5G52940, AT4G29930, AT4G33870, EMB2777, AT3G17998, TBL22, AT5G47000, AT3G59850, MAP65-9, c-NAD-MDH1, AT3G44160, AT1G14020, AT3G25400, MIR828, NAI2,
AT3G24065, AT4G28397, AT1G16750, AT1G32710, AT1G04830, AT1G80440, ORC3, GONST5, BCA4, AT1G51930, AT2G22510, PAPP2C, AT5G06740, AT3G46904, AT1G43140, AT5G61350, AT2G14700, CAL, AT5G18840, AT4G29654, MIR395c, PRS3, AT1G75388, AT1G31690, MIR169j,
AT4G27360, AT1G24140, AT1G48360, AT4G15061, PDE329, AGF1, AT1G33340, NRPB7, YAB3, AT4G10290, BSK5, AT1G27530, AT5G03500, ERF1, AT5G41050, AT1G70200, AT2G24480, AT3G01490, AT3G10530, AT5G10540, ATI1, AT2G26355, AT1G73325, AT2G04865, AT1G72570,
NST-K1, ARLA1D, scpl38, AT5G67000, UKL2, AT5G14495, OXP1, AT2G06555, AT2G15440, AT1G48070, CuAO1, TPK1, AT4G15080, AT5G27810, AT3G05050, NRPB4, AGL26, AT5G35610, AT2G03310, AT4G25170, MIR169n, MYB51, AT2G23110, RIN2, HRS1,
AT3G29300, AT1G48200, AT2G15860, AT5G46010, AT2G44140, AT2G17280, AT1G73700, AT5G46871, AT5G49120, AT5G43640, NAC019, AT1G21420, AT5G16680, AT1G77746, CKB3, AT1G19370, AT3G49610, AT5G59490, HDG3, LYM2, RECQL2, MYB78, AT2G11910, NF-YC13, PHT2;1,
LRX1, AT4G04077, FUS6, GolS4, FBH4, RD19, CLV3, AT4G32230, AT3G19200, TRB1, BBX29, AT4G01240, AT4G08380, TGG1, AT3G25060, LHCA2, AT5G26250, SCPL51, VPS2.1, AT5G53780, MMH-1, AT1G20690, AT2G01630, CYCA3;2, AT2G40081,
AT1G26796, AT2G04300, IAA16, AT3G59490, AT4G25433, GRP16, EMB3123, AT2G37478, GATA11, AT5G46300, AT1G51720, TOM20-3, AT4G01020, UBQ14, AT1G74460, BSK11, CcdA, PCN, LOG3, AT2G40570, AT3G44140, AT2G23093, AT5G03110, TAT3, BCE2,
MMD1, AT1G16860, PPT1, AT3G23060, CUL4, AT5G08240, RGF8, AT5G57650, AT4G18840, GulLO1, ARA-2, AT2G33950, AT1G23600, AT3G20555, AT5G59190, AT5G65380, AAP5, AT3G51642, AT1G53460, AT5G51930, GLTP2, AT4G16630, AT3G45245, AT4G19980, AT1G75770,
AT4G36580, AT1G80510, AT4G11211, AT4G04630, AT2G43535, MAPKKK19, AT5G12960, AT1G51040, AT3G49520, PBS3, AT3G66654, AT3G10300, AT2G30032, PPCK1, MEF18, CYP94B2, GulLO6, AT5G47330, AT1G74010, AT4G39615, AT1G31090, ER, SCL30A, AT2G43420, AT5G19710,
AT4G39630, FBD1, AT5G52280, AT1G19650, AT3G45620, AT1G13720, ILL1, AT1G10000, AT2G39420, AT2G25070, ACC2, AT4G19550, AT5G43540, GlcNAc1pUT1, AT1G51080, AT1G18130, AT4G13180, AT2G14692, AT5G63250, AT2G03320, AT4G32350, AT3G14075, EIN3, AT1G16960, AT2G24250,
AT1G67623, AT5G23027, AT3G11830, AT5G03660, AT4G34920, AT5G45120, CP1, AT1G20970, AT2G41840, AT2G36090, ACA7, GC1, PUM11, AT2G42640, AT4G12750, SVP, SYP21, AT5G14480, RAP2.4, NAP1;3, AT5G42850, AT2G30810, PHL1, AT5G62290, AT1G19960,
AT4G17860, AT3G45525, UGT76D1, AT5G09445, AT5G06560, FAH2, GRF13, GDU3, TEL2, COPT2, FPA, GGPS4, BGLU19, SPDS2, AT5G60553, AT1G08985, AT5G18750, AT4G08874, AGO7, AT5G44970, OPT8, AT5G38380, AT4G17520, EHB1, AT3G20220,
RBL, AT5G50450, AT3G22160, AT1G47765, AT1G77520, AT5G40155, TPP2, AT1G52050, KT5, FRO1, CBSX6, AT2G32280, AT2G36220, PR4, STP2, AT5G25030, AMSH1, NRT1.8, AT3G09510, ATL2, AT2G14440, AT5G53920, AT5G58800, CYP71B19, AT3G45530,
AT1G12180, AT4G31895, CPK19, GATL2, MEB2, AT2G31390, OZF2, BR6OX1, AT3G17225, RAP2.2, AT1G61795, AT1G43770, AT4G10500, AT2G19390, AT1G61930, UBA1A, AT2G32315, BGLU34, TIL, TPP, AT3G25970, AT3G49340, AT5G53420, GH9B9, AT3G46280,
AT1G35630, BCAT3, AT1G15680, AT5G39120, AT4G05150, ATH9, AT5G15360, AT5G48480, UBP3, D6PK, YUC6, AT1G50000, AT5G48740, AT3G55290, MLP329, CYP98A3, AT2G04870, AT5G64572, AT1G65200, SAE2, AT3G25727, AT1G58122, AT5G40500, YUC8, RCI2A,
AT4G33625, AT1G75760, AT5G35695, MIR858a, AT4G11911, PMT6, AT3G43740, AT5G62210, AT1G20590, AT5G62130, AT1G04150, AT2G22420, AT5G02210, AT4G16080, AT3G52480, AT2G01820, ACO1, MIR775, AT5G19720, AT3G01316, WRI1, BETA-TIP, AT4G00920, AT4G36470, MIR156e,
AT1G51400, GSO2, AT2G17050, AT2G43320, AT4G05060, ENGase85B, CYP94D1, ALDH3F1, AT4G17210, AT1G76190, AT5G12010, MIR395b, EMB506, AT1G62310, VIP1, AT3G57770, AT4G11580, BRCC36A, AT3G04490, AT1G55760, AT2G15740, TPPG, CWLP, AAC1, RBP47C,
AT4G13490, AT5G55650, CRF5, WSIP2, AT1G08592, AT4G01760, AT5G18037, AT3G46630, HSF3, AT4G03740, PSK5, AT3G07522, LCR73, AT1G35780, AT2G40630, AT4G14270, AT5G46260, RUXF, AT5G44450, AT1G48100, GSTF9, AT2G16860, ACHT2, NADK1, AT4G25250,
AT1G18050, TIC, AT1G24580, SAMC1, AT4G31270, AT1G48090, AT4G23460, AT4G17850, AT3G49070, CYCD4;1, AT2G06090, PORB, AT1G64430, GRF5, IDL5, AT3G54550, FAR6, AT2G43210, AT1G26450, AT3G55590, RK1, AT5G56670, ZCF61, CESA2, LRB3,
AT59, AT4G22810, OFP7, GDU5, EM1, AT3G21450, AT5G39990, MIR779, AT5G50361, LCV2, AT1G68935, PUM23, AT5G23180, AT3G24332, AT1G06923, AT1G67460, AT4G14650, REF6, AT5G25820, NAC058, AT3G58560, AT5G22850, AT5G35300, AT1G03040, FDH,
BLH7, AT1G20120, AT1G31040, AT5G38386, TINY2, U4.2, INVH, AT2G05540, AT4G32290, DFL2, KNAT6, SNC4, AT4G27700, LCR24, AT4G26030, PER4, AT2G24960, AT1G63880, AT5G42050, AT1G14470, AT1G69510, AT3G16700, AT1G50220, AT2G01640, FAD6,
AT1G31772, CYN, AT3G21970, AT5G53030, NF-YC11, AT3G20557, AT3G58390, VPS34, AT3G57320, AT1G60240, AT2G45412, AT1G44940, AT1G47680, GT18, CRK1, LCR42, FLS4, AT2G13542, AT4G35430, RCE1, GLR3.4, AT4G19970, BGLU40, AT3G21470, AT2G30930,
EPR1, AT2G37030, AT2G17785, AT2G07200, LDL2, U2AF35B, GATA9, SUC2, PCS1, AT5G54400, GLTP3, CLE19, AT2G02570, AT4G00955, AT5G55400, AT1G31990, AT2G25980, UGP1, ARI7, AT2G28080, AT1G20070, TRANS11, AT5G45240, AT3G46700, MMT,
LINC2, AT1G19620, AT5G37310, PnsB1, AT3G18580, AT2G30600, AT4G19390, PRP40A, ALP, IMPA-7, AT3G50040, QWRF2, AT1G72340, BRG1, AT3G60180, AT1G12064, AT1G18871, WRKY24, AT2G35310, AT5G13560, AT3G19900, AT4G33666, AT2G03110, GLP4, AT4G25040,
AT3G23910, AT5G54300, AT5G46060, REV, JAZ8, AT5G40600, AT5G28150, AT3G09540, PAP6, AT5G30520, CRF3, GSH1, AT4G04775, AT2G02590, LBD23, CLE6, AT4G34330, AT1G28190, SWN, AT1G54450, AT5G46013, AT1G78730, PRS, AT3G08620, AT1G55260,
ABI2, AT2G24240, AT5G62720, AT4G36460, SEC3A, AT3G43583, NHD1, BCAT-2, AT5G05220, AT5G48270, AT1G80040, PSK3, AT4G36791, RAV2, AT3G10540, AT1G52950, AT1G19200, AT4G19740, H2AXA, LDA, AT1G60900, AT5G44770, PDIL5-3, AT1G28720, AT1G61097,
AT5G04347, AT3G16310, AT2G32630, TGA3, AT1G09245, EB1C, AT4G12432, AT1G59833, AT5G08230, AT3G47295, PTR1, AT5G43680, WDR55, AT5G51490, SPS1F, INT2, TED6, AT2G26030, AT5G58420, AT1G60740, UBC6, AT1G29160, AT5G02950, Cand3, AT1G45165,
AT5G41130, UMAMIT8, LOX3, BSU1, HCAR, PEPKR2, RIC3, AT4G21700, AXR3, AT2G38304, AT3G51250, ddf2, AT3G50130, AT2G32110, AT5G08770, AT1G46336, MIR157a, MPK5, AT5G18540, AT1G70190, AT2G18070, SINAT2, SPX2, CYP709B3, WRKY11,
AT3G09250, AT4G02910, AT5G49440, AT1G54420, AT5G41310, AT2G34480, AT3G25260, AT2G19260, AT1G21670, AT5G14880, AT5G17350, AT1G56030, AT4G29700, WRKY29, ABCG25, CIA2, AT1G25480, SCRL19, AT4G11910, AT3G22421, NET1C, AT5G45460, AT1G73770, LZF1, ABCG34,
AT5G52690, AT4G17810, AT1G27480, AT2G22050, AT2G18810, FTSH1, SDG4, XTH1, MIR869, AT4G13200, AT4G31040, AT1G02760, AT2G43500, AFP3, MYB3R2, MAKR3, LBD32, AT3G47680, AT5G28400, FAH1, SPL15, RIC7, AT3G61180, AT2G19582, PIP5K9,
AT5G42203, AT1G52680, VSR2, AT1G58410, SCL30, FUT3, RAN4, AT1G51610, AT5G62830, ABCF5, EML3, CYCD6;1, AT4G03100, AT4G09300, NF-YB5, RS40, AT5G23160, AT3G03590, SNF7.2, AT3G12977, LIL3:2, AT1G70000, AT3G62499, AT5G52330, CYP89A2,
AGP31, MIR165a, AT1G35420, UVI4-LIKE, CRF12, AT3G54580, WRKY12, JMJD5, AT4G30390, PES1, AT2G37140, PMT5, AT5G18230, AT2G13363, AT3G04650, BRK1, GPAT8, AT1G60580, AT3G28040, LACS4, AT2G27950, LAX1, AT5G33406, AT4G11970, TLP9,
AT1G66800, AT1G69572, MYB54, AT1G74620, BLH4, AT2G45990, THI2.2, AT5G35995, AT4G10160, AT1G47730, AT3G23770, KNAT5, AT4G34780, AT4G00124, AT2G37890, AT3G19520, WRKY36, NHO1, AT4G12980, AT4G27610, SCRL4, MGD1, AT3G27415, GAUT14, AT4G24610,
AT1G04470, AT5G45790, AT1G67025, SBT4.13, AT3G51265, AT5G59000, NIC3, CBF2, AT1G55660, ADH1, AT1G34160, MEE51, RST1, UBP13, AT1G49960, WRKY34, AT1G70820, AT1G21680, AT2G26940, GSTU21, AT3G24510, RR21, AT5G15110, GPAT6, AT5G44730,
AT5G32470, AT4G29600, AT4G31290, AT1G72730, TRM4, MAP65-7, AT2G34990, AT5G52130, IQD22, AT2G04790, AT2G23100, AT4G18422, FZR2, AT1G76590, AT4G15755, GPT2, AT2G27385, AT2G24810, ATCSLA15, AT3G56780, AT5G13430, CYSB, ERS2, RALFL32, AT5G14370,
MSRB3, AT5G28300, AT5G41430, PPC1, ZIP8, HAM1, AT5G51390, AT3G42800, AT1G23450, SRO5, AT1G34220, AT1G75800, AT2G10931, TPS03, AT4G19380, SCRL15, AT2G13510, AT3G03000, AT1G78500, AT1G15770, SK13, SHP1, AT3G17155, AT2G36724, AT1G27540,
AT1G62950, ArRABA1h, AT1G12990, AT4G27090, AT3G21910, AT4G17215, BBX28, RPA32B, AT3G60961, AFB4, AT1G08035, AT4G09170, AT4G30370, AT5G53140, NGA2, AT5G49334, AT1G21090, EPF2, APRL4, AT3G46850, AT2G19980, CYP82G1, CDKD1;3, FKD1, AT2G36430,
AT3G13000, CLC-C, ATMIN7, APC6, GAE4, AT3G26742, CHR23, AT2G40113, AT3G16712, MBD13, AT3G55566, SUV2, AT1G22180, PYL13, AT1G30800, AT1G42960, AT4G18720, BRL1, AT2G20030, AT3G56260, AT1G04570, NPQ6, EX1, AT4G22230, AT4G27720,
AT1G11210, AT5G54480, AT3G59230, AT4G12500, RR24, SCPL19, AT5G07040, AT5G19175, AT4G01040, AT3G15830, AT2G28671, AT5G40000, AT1G76970, AT5G18990, ABCI14, AP19, KPHMT1, MAF4, AT2G01330, PP2-A2, AT4G13370, LCR41, TPX1, AT3G05746, AT1G77830,
AT3G21650, AT5G56390, DIC3, AT5G08570, mMDH1, AT2G36730, AT5G62730, SPL14, AT5G08390, AT1G26430, AT5G25410, AT2G03010, AT1G54575, AT3G25011, AT5G35753, AT1G47786, ABCG9, AT5G66535, AT2G37580, ATS1, PUM24, NUC, BPM6, AT4G39860, AT4G18660,
EXL5, AtATG18a, AMT2, AT1G13670, ABCC15, MAPKKK9, AT1G67570, ECT4, IQD31, AT5G42170, AT4G38700, AT1G66210, AT4G01880, AT1G64470, EMB1895, DXPS1, LAC10, AT2G28010, AT1G44820, AT5G52020, AT5G16430, AT1G34360, RHL2, AT5G01860, AT5G44150,
AT1G06700, AT1G29070, AT5G07490, AT2G03430, UGT73D1, PIN1AT, TLP4, AT1G53233, emb1211, AT2G40110, AT3G49800, AT1G32600, AT5G01300, DEG1, AT1G71528, STO, AGL6, AT2G38544, AT1G31940, AT3G23540, AT5G63520, AT3G58540, TPS8, AT4G08263, MEO,
AT3G45900, AT5G62460, ACLA-2, AT2G15670, AT1G63206, PRP39-2, SBT1.3, CCR1, FBA8, AT3G62550, AT2G19870, RHL41, AT3G52790, AT2G44250, SUMO3, UTR1, AT5G41800, ABCG10, AT3G27180, AT4G39830, AT2G28870, EDR2, AT3G56300, AGP24, AT1G12660,
AT4G10390, ALAAT2, CBSX3, DOT5, TRM26, AT4G33490, AT3G50020, AT1G50970, BCAT-1, AT2G39920, AT4G22060, PR5, AT4G32342, AT1G60010, AT5G03400, AT1G26410, CRK42, RCI2B, BLOS1, AT5G07850, RTFL8, AT2G25185, AT5G41660, mtLPD1, NLM1,
AGL91, AT1G70640, AT5G07842, PP2-A10, FLS2, AT4G15770, AT5G45530, CARB, CYP71B11, AT1G29120, LCR69, BBX17, AT5G26617, AT3G20340, VHA-A1, AT5G07030, COL2, AT2G21465, AT2G27240, AT1G26290, GRP20, AT3G48440, BETAG4, AT2G46493, SPPL4,
AT1G03960, GH3.4, AT4G25225, SAG20, AT1G42980, AT3G27425, EXPA5, AT5G53960, AT1G36675, AT1G56610, EXPB1, ERD7, AT1G33890, CYCA1;1, AT4G23610, AT5G61890, WRKY39, AT1G53635, EXPA13, COX19-2, AT5G55770, AT1G10350, PSY, LIP1, PRMT11,
MIRO1, AT3G16660, LEA7, AT4G20040, AT1G60410, RVE2, ABCG20, AT5G66053, AT3G57440, RGP1, AT5G35405, AT1G22890, AT2G25970, EARLI1, HVA22F, AT3G61900, AT1G52360, ETR2, AT1G10747, AT3G18815, SEC1A, AT2G20100, AT3G29000, AT3G45480, EDA35,
UXS1, AT4G11590, AT4G10480, AT5G41460, HERK1, SARD1, AT1G31250, AT5G46170, AT1G16260, AT3G58290, AT4G25690, AT3G52250, AT3G60680, AT3G49770, AT2G36630, FTRA1, BAG6, BSK8, BT4, CBL1, AT2G33850, AT1G33600, ZIFL2, AT4G28770, WRKY61,
AT1G47980, AT-P4H-1, WNK9, AT5G55750, AT2G18220, TUA5, AT4G35840, AT4G33180, JAZ10, SBT3.5, AT2G32130, AT4G04320, AT4G32920, AT1G04320, AT5G39910, AT5G10530, EIL1, AT1G63730, AT3G13240, AT4G14820, ZFP2, CB5-E, AT4G22740, AT4G39404, XTH9,
PDF2.1, AT2G42040, AT1G52370, AT3G49551, DRP4C, UPL5, SPPL3, AT4G22990, AT4G13210, AT1G70020, AT4G39670, AT3G47920, AT4G13245, AT4G28181, ENODL18, AT3G18150, AT4G12825, AT1G51090, AT2G32030, AT1G30730, AT5G43560, CRK19, AT1G78760, AT1G20967, ACR12,
AT2G36710, SCPL34, AT3G02065, AT1G71140, AT2G26120, MEE9, LST8-2, SRS3, LCR11, BGLU6, CCH, NF-YB4, AT3G16180, AT1G67310, AT3G17800, FYD, AT4G16030, NCED3, AT4G31240, AT3G50840, PUP17, AT5G35540, AT5G35110, AT4G35870, AT4G25835,
EXO70H3, AT5G01365, FRD3, AT1G05980, AT2G39790, THO5, OFP12, AT4G03410, AT5G08505, AT3G30840, AT3G01940, AT5G40800, CYP704A2, AT3G01930, AT3G28660, AT4G35837, AT5G17270, MURE, AT1G73620, LCR52, AT5G41290, AT2G40815, AT5G26260, BG5, ZIP4,
PRXR1, AT2G18830, AT4G11190, HB34, AT5G35735, AT5G03030, LCR1, CPZ, AT2G47350, AT3G49890, CAM6, AT5G58400, ARF17, AT5G35170, AT1G13130, RLP16, AT3G12620, AT3G55646, RAP74, COL9, AT2G19440, YUC11, NRPD2A, AT1G28590, AT5G65240,
AT4G26670, AT1G78450, AGL102, NAP12, AT5G18640, PPa4, emb2410, AT4G21880, AT5G42000, ABCD1, CYP86C4, AT5G56820, delta-ADR, AT1G76280, AT1G60760, AT1G50050, AT5G37480, AT1G31530, AT1G22120, SUS5, AT5G41110, TRX3, CYP735A2, AT1G31270, MIR845a,
AT5G22930, MIR159b, AT5G22920, AT2G01250, ERF104, ADSS, AT2G19420, SAC3B, AT3G50120, AT3G13120, AT3G26750, AT5G46130, AT3G19010, MPK10, VIM2, AT3G51350, TBL15, BGLU8, SK15, TRP1, THIC, AT5G02430, AT3G17340, AT1G49475, AT2G05350,
AT1G23530, AT3G27910, ATRX, AT1G23680, AT2G03380, AT2G43440, AT5G61830, ATOZI1, AT3G27290, AT5G15400, SRT1, AT1G10110, AT2G46192, ALDH2C4, MIR839, AT3G22710, AT3G03726, scpl18, AT3G13226, EXO70E1, AT1G59835, AT3G42860, AT3G60150, AT4G33390, AT5G26320,
AT4G19770, PEX11A, AT2G30430, PUX4, AT5G38270, AT1G33100, AT1G24160, AT1G28810, Pnsl5, TAG1, AT5G66800, AT2G22122, BPC2, EDF3, NPC1, AT3G58330, AT4G14810, AT5G41450, AT4G00390, AT4G09810, AT4G10895, AT1G33710, CYCD4;2, TRM17, YUC1,
AGL62, PELPK1, AT3G62070, PIFI, KCS6, AT4G35510, AT1G27660, AT4G16490, AT3G29785, AT4G31330, LTI30, AT3G04721, UBC3, CKB1, AT1G23510, AT5G07620, OTP87, NADP-ME3, MEE31, AT2G24290, AT5G43066, LUL1, KNAT7, AT5G53588, AT5G10455,
AT3G10310, AT1G05990, AT2G38010, AT2G14870, TOPP4, EIR1, AT5G66580, AT1G31935, AT1G07135, AT1G19400, AT3G55650, AT2G30220, AT3G08610, AT1G79260, AT1G67510, PERK6, MED19A, AT3G06770, AT3G05640, AT1G26250, MYB73, LON3, AT1G69828, CYP5, AT2G03930,
AT1G72480, HA1, UNE4, AT4G31630, AT5G37475, DOF4.5, AT5G07420, SPT42, AT2G38905, AT1G28060, AT1G47410, ABCA4, AT3G57460, FLA8, AT1G44810, AT2G36410, AT3G57750, TRM22, CYCT1;2, AT1G02810, TSD2, WLIM1, AT3G04140, AT2G03565, AT4G20210,
INT4, AT2G41930, AT1G74780, AT1G48745, AT2G18630, AT5G24180, SCRL9, OFP9, AT2G01370, MYB12, MYA2, AT3G12965, ACR9, HXK3, AT5G02670, AT3G01310, AT5G14920, AT3G28310, ECT5, AT2G16300, AT1G72080, AT5G04080, PBL1, AT1G17147, KNAT4,
AT2G23348, AT5G51105, RCI3, AT5G43420, AT5G05890, AT5G65166, AT2G26440, AT5G66530, MYB84, AT3G12970, AT1G47400, AT4G16880, AT5G05250, AT2G28770, PDR2, AT3G22270, AT1G68552, AT4G37380, ZDS, LCR56, AT5G42510, MAN1, AT5G65610, ABCA11, AT4G38890,
DRP3B, MBF1B, AT4G15970, AT5G19870, AT1G58050, AT4G36180, AT3G45630, DTX35, AT1G26920, AT3G05600, AT2G16980, AT5G59410, AT1G14430, AT4G00238, emb1187, AT3G15450, AT1G61160, D27, AT4G18310, MAC3B, SCRL7, SK41, BEE2, TAFII15, RPN5B,
AT3G61690, AT1G23724, AT1G63380, AT1G14640, AT1G30280, AT3G04170, AT5G42690, AT3G22961, MIR166g, AT5G15030, DOF4.7, AT4G10870, AT2G42470, UK/UPRT1, AT5G06980, AT5G06220, AT1G75300, AT3G42390, AT1G03640, AT4G13970, AT5G56430, PGGT-I, AT4G33940, AT5G43390, AT5G28740,
AT2G04090, AT5G22890, AT2G27080, AT4G32340, NUDX14, AT3G48745, ESE3, CRK12, LOH2, AT1G70810, AMT1;2, CRCK2, AT3G45093, RD28, DND1, AT5G50310, AT1G61688, AT5G43550, AT1G70430, AT1G36150, KAN3, AT3G47510, AT1G57835, NACA2, FER4,
CYCB2;3, AT3G59110, MEE16, SWEET8, PCR1, AT3G53365, GSTU7, AT1G62045, AT1G07190, AT1G80880, AT5G14770, PGM, SAG29, AT5G48470, P4H2, AT1G53250, WAK5, PnsL1, AT1G68350, AT1G44780, AT3G05940, AT4G28890, AT3G57540, NIT3, AT1G35461,
PEX11C, AT2G42388, AT2G39300, CYP71A25, HPR3, AT5G53590, sks16, RMA1, AT3G28670, CLT3, AT2G33510, AT4G08640, AOR, AGL21, BZIP25, CYP89A6, cycp3;1, AT3G10290, GPAT9, AT3G21690, AT1G22670, AT4G16195, AT5G37860, CYP72A10, AT5G16486
